Organism: Homo sapiens
Source: Gene Ontology annotations
Aspect: molecular function
Evidence codes: IDA direct assay

Genes annotated directly (2):
- PIGR: enables, IDA PMID:32029689; IDA PMID:36949194
- FCMR (Fc mu receptor): enables, IDA PMID:36949194; IDA PMID:37095205

GO term: polymeric immunoglobulin binding
Binding to a J-chain-containing polymeric immunoglobulin of the IgA or IgM isotypes.
Identifier: GO:0001790
Parent terms: is a immunoglobulin binding
